GO term: positive regulation of leukocyte tethering or rolling
Species: Bos taurus
Database: Gene Ontology annotations
Description: Any process that activates or increases the frequency, rate or extent of leukocyte tethering or rolling.
Identifier: GO:1903238
Synonyms: up regulation of leukocyte tethering or rolling; up-regulation of leukocyte tethering or rolling; upregulation of leukocyte tethering or rolling
Parent terms: is a regulation of leukocyte tethering or rolling; is a positive regulation of leukocyte adhesion to vascular endothelial cell
Regulates: positively regulates leukocyte tethering or rolling
Aspect: biological process
Evidence codes: IEA electronic annotation; ISS sequence or structural similarity

Genes annotated directly (7):
- SELE (selectin E): involved in, ISS; IEA
- CHST2 (carbohydrate sulfotransferase 2): involved in, IEA
- FUT7 (fucosyltransferase 7): involved in, ISS
- GCNT1 (glucosaminyl (N-acetyl) transferase 1): involved in, IEA
- ST3GAL4 (ST3 beta-galactoside alpha-2,3-sialyltransferase 4): involved in, IEA
- SELP (selectin P): involved in, IEA; ISS
- FUT4 (fucosyltransferase 4): involved in, IEA; ISS
